HIVEP1 (HIVEP zinc finger 1)
Homo sapiens, ChEA3 tissue library, cervix

Content: genes co-expressed with the factor in samples of this tissue

Co-expressed genes (300):
LINS1, ASPA, ANKRD36B, BBIP1, ZNG1A, ZNF674, SPATA6L, REL, EXPH5, CNOT2, AP3B2, HLA-DQA1, RABGAP1L, SPATA13, REXO1L1P, DCP2, CEP83, HRK, PIK3C3, MYO9A, DMXL2, CCDC30, ZC3H12D, ARHGAP26, HECW2,
TTYH1, NWD1, SRBD1, N4BP2L2, RALGAPA2, FGD4, P2RX4, FSD1L, ABHD1, CCL22, ANKRD28, CNKSR3, SPAG9, SFXN2, BDP1, MPV17L, ZNF431, ITGB8, ZNG1B, HELB, ABCA5, RGPD5, CATSPERG, RSRP1, RP11-383G6.4,
HINFP, PCDHA4, FAM221A, C3orf62, NPAT, CLK4, ALG11, SLC2A5, AKAP9, ZMYM6, CLEC3A, CCDC150, SRGAP3, RSRC2, SHPRH, DHODH, TMEM213, OFD1, FAM227A, OPHN1, ZBTB43, RNF115, VPS8, CFLAR, ODF2L,
CLIP1, CENPC, NABP1, ZNG1E, CGAS, ITPR2, XRN1, MCOLN2, TUT7, ZNF713, GPCPD1, LYST, BDH1, CHD9, HAMP, ZFX, KLRD1, RP11-333E13.4, NAIP, TMEM106A, ANKRD36BP2, EFCAB6, PEX26, AL353898.1, TRIM13,
POTEE, ARID4B, GCC2, ZNF274, CCDC144BP, FNDC3B, RAPGEF6, MCF2L2, PPM1K, FUT1, CYB5R4, SLC25A33, SLC51A, VTI1A, TTC7B, CEP350, DDHD1, LIPG, ZNF292, MTBP, MYLK3, ZNF554, AGO3, FAM228B, PHC3,
NAPG, STK3, ZC3H8, ALG13, GK5, C8orf34, WTIP, STOML1, SCAPER, ACP3, USHBP1, GPR155, KCNG4, KLHL6, CEP89, ARHGAP15, GLB1L3, CHORDC1, CHD1, GSDMB, XAF1, ZNF788P, PLA2G4C, RP11-176H8.1, TMEM170A,
CEP43, TSLIG3C, PSTPIP1, FER, GTF2IRD2, USP8, SLC60A2, SLAMF7, C2orf81, ADAMTSL3, PIAS1, KMT2C, USP15, EFCAB12, RPL7P41, ATP8B4, ATP6V0A2, MTRNR2L7, AC092881.1, SENP7, ZNF430, CRYZL1, CCDC186, UTRN, TOGARAM1,
PHF20L1, ZNF675, ZNF321P, RP11-470B22.1, SCAND2P, RP11-809N15.3, ZNF714, LINC02210, PGM5P2, ZDHHC24, ZNF382, CDKAL1, ZBTB25, CCDC90B, PAG1, SFT2D2, NIBAN3, CREBRF, RPGRIP1L, ZNF527, ATXN1, TBC1D32, CCDC82, SAG, PABIR3,
MDS2, ZNF800, CD84, RPS6KA5, LRRC69, LRIG2, ATP2B1, ZNF716, ETFBKMT, CCRL2, MTRFR, RP11-124L9.1, VPS13C, ZNF793, SOD2, ODCP, PCBD2, BKGD, ETNK1, UBN2, HSD17B2, BAZ2B, USF3, MCPH1, MAB21L3,
EFCAB5, TRAPPC2, CARF, TNFRSF9, ZNF493, UPB1, ATF7IP2, UBR2, LACTB, DOP1B, ARID4A, ANGEL2, ZNF26, RPAIN, TERF1, SNX10, TYW5, PDE4DIP, RRN3P1, DLEC1, CCDC93, FBXO27, PTGES3L, SLC52A1, HPS5,
ZNF774, CFAP69, XKR9, DENND1B, DDX25, ITIH5, AC005480.1, STMND1, TLK2, RPP14, N4BP2, ZNF81, RSBN1L, RPL9P32, SYNE2, CD37, CFAP107, AP4S1, ACOXL, ZRANB3, CCDC144A, ARID2, KIAA1328, SCAF11, TNFSF14,
OMG, TCF23, CMB9-22P13.1, BPTF, NPFFR1, RP11-705C15.2, ATP5F1EP2, ZNF37BP, AKAP5, GTF2H2, RUFY2, SH2D3A, ASAP1, TET2, SLAMF9, RP11-586D19.1, ACOD1, POC1B, INPP5B, PTPN2, A1BG, LRP2, LCOR, RPGR, ASTN2
